Organism: Homo sapiens
Source: Enrichr library Orphanet Augmented 2021
Set type: genes associated with a disease
Resource: http://www.orphadata.org/

Genes (101):
ADCK5 ANAPC2 APH1A ARFGAP1 ATAD3A ATP13A1 B4GALT7 CAPN15 CCDC71 CHPF2 COLGALT1 CPSF1 CTU2 DCAF15 DDOST DPP3 DUS1L E2F4 E4F1 EDC4 ERF FAAP100 FASTK FBXL6 FPGS
GANAB GTF2H4 HGH1 HPS6 IFRD2 INO80E INTS5 IPO4 IRF2BP1 KLHL17 LEMD2 LMF2 LRRC14 LRRC45 MAN1B1 MEN1 MOGS MUS81 MYDGF NAGLU NCLN NDOR1 NELFB PCNX3 POFUT2
POLG POLRMT PREB PRKCSH PSMD3 QARS RCE1 REEP4 RHOT2 RING1 RNF31 RPUSD1 RUSF1 SCAP SCRIB SDF4 SEC24C SEC61A1 SELENOO SIRT6 SKIC2 SLC26A6 SLC35B2 SLC35C1 SLC38A10
SLC39A7 SLC4A2 SLC52A2 SLC75A1 SMPD4 STK11IP TAF1C TAF6L TARBP2 TBL3 TELO2 TEPSIN TMEM214 TMEM259 TP53I13 TPRA1 TRAF7 TRMT2A TRPC4AP TUT1 VARS1 WDR24 WDR6 YIF1A ZNF282
ZNF598

Set: MOGS-CDG ORPHA:79330
